# EPHB3 (EPH receptor B3)

Organism: Homo sapiens
Source: KEA3, The Kinase Library library
Content: substrates predicted from peptide-array kinase motifs

Predicted substrates (62):
AFDN, AKAP8, ANTXR1, ARAP1, ARAP2, ARAP3, ARHGAP30, ARHGAP35, CAPN2, CD22, CD244, CENPE, CMPK1, CTNND2, DBNL, DCTN2, DOK1, DOK2, ELMO1, EPPK1, ERBB3, FCRL3, FHIT, GCSAML, HCLS1,
IFITM2, IFITM3, IPO8, IQGAP1, KIT, KLC3, LAX1, LPP, LRP6, MAGED2, MKI67, PAG1, PALMD, PLEKHA5, PLEKHA6, PRPF31, PRRC2A, PRRC2B, PTK2B, PTPN12, PTPRB, RABL6, RPL8, SCARF1, SH2D2A,
SKAP1, SKAP2, SLC39A3, SRCIN1, STING1, STK4, THEMIS2, TIAM1, TNS1, VAV1, VAV2, ZNF598
